# MEF2A (myocyte enhancer factor 2A)

Organism: Homo sapiens
Source: ChEA3 tissue library, retina
Content: genes co-expressed with the factor in samples of this tissue

Co-expressed genes (300):
RAB12, PSAP, CYBRD1, GINM1, PDLIM5, SSPN, AHR, RP11-34P1.2, CCPG1, SLC30A1, RPL9P31, CLIP4, GOLM2, EFEMP1, RPL24P2, DDR2, WWTR1, ENDOD1, TAB2, LPIN2, TACC1, LAMP2, WDFY1, CYP2U1, RP11-598P20.5,
ACVR1, SEC63, VTI1B, LL0XNC01-221F2.2, RAB1A, REEP3, MBTPS2, ADRA2B, FERMT2, APP, LAPTM4A, KCNE2, SETD7, PLIN2, S100A7, CTB-50E14.5, HADHB, TVP23C-CDRT4, IMPACT, HSF4, SRPRA, FTH1P7, GUCY2EP, RNF141, IDS,
STK24P1, GOLGA5, RPL23AP97, VEGFA, AC104843.3, SNX19P3, PTHLH, LINC00266-2P, NR3C1, ENSAP2, AC015688.3, TMED10, SH3BGRL, ZNF497, CRTAP, AC007325.3, AC023491.1, GBE1, UCP1, AC226119.4, RSU1P1, SLC25A52, NUCB2, BMS1P15, OR52N4,
ARCN1, ERO1A, AB019441.29, TPT1, CD164, NRBF2, C6orf89, GALNT1, B4GALT1, SDCBP, RP11-283C24.2, ZNF174, KDSR, RHOQ, TNFRSF10B, HPS3, RPL23AP1, MYL12B, RP11-10G12.1, GOLGA8S, UACA, CDC50A, YES1, PLOD2, ARHGEF6,
UBE2H, SNRPFP1, EFCAB14, RP11-529K1.3, RPL7P1, RRAGA, GOLPH3L, ARMC10P1, RHEBP1, RP1-241P17.4, WASHC2FP, ARL1, RPL3P2, UTP3, NPIPA2, TCEAL4, TCEAL9, TVP23B, RP11-567B20.2, RP11-346D6.4, PHACTR2, CAST, SLFN5, GOLGA8N, ALG2,
PLEKHA2, RPSAP14, ANG, PMS2P10, PPP1R3B, FAM3C2P, SPIRE1, SERTAD3, EIF4A2P3, AHCYL1, RPS20P14, CHP1, RP4-734P14.4, CMTM4, RP11-390K5.1, EEF1A1P1, KCTD4, RP11-507E23.1, RP11-665C16.9, SEC31A, PAM, TM9SF3, SRP68, NFE2L2, CMTM8,
CTD-2073O6.1, DHX58, C5orf15, TRIM16, ITM2B, NAP1L1P3, VAMP7, HNRNPUL2-BSCL2, JHY, LAMC1, PEX12, KRCC1, SLC44A2, SNAP29, TMEM47, TRIM16L, NAP1L1P1, COL8A1, B3GNT9, RP11-345J13.1, DNAJC3, CTSB, INSIG2, AL590762.6, FBXW11P1,
OSGIN2, S100A5, AC104534.3, NF1P8, TCEAL8, JSRP1, MAP2K1, RAB11FIP1, RPS6KA2, GPNMB, LPCAT2, RP11-747H12.7, FKBP9, FBXO33, SPOCK1, SEPHS2, SAV1, SPCS2P4, RHOQP2, FGFR1, COPS2, RP11-137J7.3, RP11-1035H13.3, RP11-903H12.5, ZNF816-ZNF321P,
GS1-259H13.13, RAB27A, RHOJ, MTM1, RBM46, RP13-88F20.1, DSTN, RPL22P18, RPS27L, SNX19, INPP4B, MTPN, EZR, NAMPTP3, ANXA5, MAGEA7P, RRM2B, MYL12A, ZMAT3, GFPT1, WWC2, SNX2, KSR1, PDGFC, HSD17B12,
ATG4A, LGMNP1, TM2D2, SYPL1, AC013404.1, EIF2S2P3, KANK2, WWC3, ARRDC4, SEMA3C, STARD5, POFUT2, NFE2L1, NGF, OPTN, AP000295.9, CSAG2, IGFBP7, HEXIM1, P4HA1, AC007919.18, HACD2, ZBTB4, ARHGEF37, AC069368.3,
NCSTN, OR6E1P, MYADM, ABHD2, COX6CP6, RP13-33H18.1, TBC1D2B, CSAG3, MAGEA2, KLHL36, MOSPD1, SPART, RP5-875O13.7, RP11-446P9.1, CREB3L2, RP11-42D20.1, MANBA, NEK7, PRPS1, FTH1, TCEA1P2, RP11-729L2.2, BECN1, PIP4P2, SARAF,
HSP90B1, SERTAD2, RP11-420L9.2, CTAGE11P, TGOLN2, RP11-341N2.5, CYP1A1, RB1, AP003419.11, CTC-338M12.13, RPL23AP48, RP11-727A23.1, GALNT10, TRAM1, STX4, MRFAP1, MTCP1, GNG12, CTF1, USO1, DEGS1, SFXN3, ACSL1, RETSAT, EIF5A2
